GO term: type 5 melanocortin receptor binding
Species: Xenopus tropicalis
Database: Gene Ontology annotations
Description: Binding to a type 5 melanocortin receptor.
Identifier: GO:0031783
Parent terms: is a melanocortin receptor binding
Aspect: molecular function
Evidence codes: IBA biological aspect of ancestor

Genes annotated directly (1):
- mrap2 (melanocortin 2 receptor accessory protein 2): enables, IBA
